Set: CSM1
Organism: Saccharomyces cerevisiae
Source: YeastEnrichr library PPI Hubs BioGRID 2018
Set type: interaction partners of the named gene

Genes (72):
BCK1 BEM3 BET3 CDC14 CKA2 CLF1 CQD1 CSM1 CTF19 CYS4 DAL80 DBNDD2 DSE3 DSN1 FOB1 FRA1 GCD7 GIC1 GIC2 GPX2 GZF3 HRR25 HTA1 HTA2 HTB1
HTB2 ILV1 LRS4 MAM1 MCD1 MCM10 MCM3 MCM5 MCM7 MGS1 MIF2 MSN5 MTW1 NNF1 NOP1 NSL1 NUR1 PLP2 POLR2F PRR2 RAD10 RLF2 RPO26 RVS167 SAE2
SIR2 SIR3 SIR4 SKP2 SMC1 SMC4 SPO12 SRC1 SSB2 STN1 TAT2 TOF2 TRX3 UBP5 ULP2 VHS1 VPR1 YCG1 YDR061W YGR126W YOL036W ZDS2
